Colon NCI-H548 PDB:201060 NCI-H548 CRC65
Homo sapiens, Enrichr library ProteomicsDB 2020

Set type: proteins with high abundance in a cell line or tissue by mass spectrometry
Resource: https://www.proteomicsdb.org/

Genes (370):
CASK, ELF3, EPB41L1, DHRS3, GNE, CASZ1, MSI2, NAP1L4, ARFIP1, CDC42EP4, SHROOM1, TM9SF3, NBR1, ARHGEF5, NANP, S100P, LRCH1, NSFL1C, EEIG2, NIPSNAP3A, HSD17B2, STK39, GDAP1, IRF2BP2, LARP6,
UCHL3, MAP7, LIMK2, XPA, GTF2IRD1, USP40, PAFAH1B2, WFS1, SMAD5, GLO1, EIF2S2, PARS2, TSPAN8, PGPEP1, EPHB2, MIMS2, MAPK1IP1L, PPP1R1B, TRERF1, CBR1, BROX, ADA, USP54, PTMA, SLC16A3,
ITGA6, SLC1A5, IGF1R, CHDH, HTATIP2, SH2D3A, MXRA7, CADM1, CDH1, PDXK, RBFA, ATP11A, NADK, MTRF1, HGD, GRB7, FOXP4, MIEN1, EPS8L3, STARD13, IFNGR1, TMEM62, SHB, TMEM128, NHSL3,
CALB2, PFKFB2, BARD1, HPS5, ARHGAP26, APBB2, MRFAP1, UTS2, PNPO, MLLT1, MELK, CTSB, MED11, SSH2, GSTT1, BCAS1, NFYA, ERMP1, SHROOM2, CTSD, SIGIRR, ABRACL, ITGB8, KDM6A, ALKBH2,
ALKBH3, UBXN2A, TPCN1, CST3, ARHGAP32, PDK2, HDAC8, RMI2, SFR1, RDH10, FHIP1B, ESRRA, TXN2, MBTPS1, ITPKA, ICA1, PLXNA2, TGFBR1, DPYSL2, LIAS, SET, FRK, HMGB1, SH3PXD2A, ANTXR2,
ALDH2, PHF21A, RNF149, FAAP100, PTS, S100A6, PROM1, LGALS3BP, TINAGL1, ITGB4, BRMS1, KIAA1671, TSC22D1, FARP1, BAIAP2, CSPP1, UBE2B, ECM1, ARHGAP39, ALKBH7, STS, CLYBL, GOSR1, NDUFB11, EPC1,
RASSF7, SNTB1, WDTC1, DSCC1, TECR, C6orf132, MYH14, ATF2, ZNF593, SPPL2B, EVPL, PLP2, BSPRY, AXIN1, ANKIB1, REPS2, CHMP4B, SIK2, ZDHHC6, ACSL5, CALML3, DDR1, MANSC1, TMEM184C, PPIL3,
CANX, SCD5, EXOC6, SENP6, EVI5, TST, TMSB10, MACF1, TNS4, NEK3, DNAJC3, TMEM165, MPLKIP, OSBPL5, RAB11B, AKR1D1, COX19, CLEC11A, REST, PSPH, POLI, UGT1A6, HMGB2, TNC, TTC21B,
PPM1L, KDELR3, KLHL36, BCOR, AZGP1, FXYD3, RALGAPA2, SACK1F, AFAP1L2, GSTP1, PEDS1, ADAT1, RAP2A, ANXA3, MYO10, ARHGEF10L, YBX2, ABCC3, KCNK1, HSPA12A, S100A11, SEPTIN8, MYO15B, HDGF, SPHK2,
CTNNB1, JAG1, KLK6, SH3BP4, TMUB2, ZDHHC13, MELTF, TOM1L1, FBXO21, ANO1, CRADD, YWHAZ, FMN1, MT-ND6, TRIM29, HYOU1, PKP1, RAB20, MDK, MBNL2, EAPP, PSAP, PHF12, YIPF3, CYB5A,
RASA1, SHKBP1, FERMT1, MTCL2, CYP27A1, S100A10, S100A4, JPH1, YWHAQ, CINP, RCN1, UQCRFS1, TPT1, AHDC1, DBI, NAPB, SCD, GPX2, SEC14L2, EIF4EBP2, QSOX1, NUDT15, CLCN3, C9orf40, PLEKHA6,
SDCBP2, NDEL1, LATS1, DLG3, ACOX1, ERP44, TMT1B, CTNNBIP1, TMED9, HSP90B1, CPEB4, ARHGAP12, VPS28, HDAC4, ARL4C, ZBTB2, HRAS, NT5DC3, DYNC1I1, ALDH3A1, NABP2, POGK, H6PD, PDIA4, FOXP1,
VMP1, YWHAB, C1orf116, NUCB2, LYST, BCL7B, RAB11FIP4, KLF5, CAPNS1, FBXO11, STYXL2, LRP8, SREBF2, TNRC6C, PLEK2, COX16, ITGA1, NOL3, DSTN, SORBS1, SLC39A10, CA9, PRR15L, RGL2, MPST,
PSMD10, LAD1, EHBP1, ST7, CAPZA1, AP1S1, NAXD, FCER1G, CMC2, TMEM123, TDRKH, STXBP1, TSR2, WDR1, ZFP91, PCNA, SERGEF, FAM168A, YWHAE, TUBG1, LGALS1, DCAF5, CDK8, DTX2, PCBD1,
SLC12A7, ERCC5, ARFIP2, SCARB2, EPCAM, PDZD11, ATP9A, UXS1, NEBL, SNX14, SDC1, IFT140, MYL6, PCK1, PHLDA1, SEL1L3, NAV2, ZKSCAN1, MAP4K5, TBX3
